# positive regulation of NAD(P)H oxidase activity

Organism: Homo sapiens
Source: miEAA, miRPathDB GO Biological process mature

microRNAs (1):
hsa-miR-222-3p
